Gene list: plate tap reflex variant WBPhenotype:0004027
Species: Caenorhabditis elegans
Database: WormEnrichr library Phenotypes WormBase 2018
Set type: genes associated with a phenotype

Genes (9):
- klp-15 (Kinesin motor domain-containing protein)
- fax-1 (Nuclear hormone receptor family member fax-1)
- zip-5 (BZIP domain-containing protein)
- C27H5.9 (ncRNA)
- C27H5.10 (ncRNA)
- pdl-1 (Phosphodiesterase delta-like protein)
- rab-18 (Ras-related protein Rab-18)
- pde-4 (Phosphodiesterase;putative 3',5'-cyclic-AMP phosphodiesterase pde-4)
- mec-4 (Degenerin mec-4)
